Organism: Danio rerio
Source: FishEnrichr library GO Biological Process GeneRIF Predicted zscore
Set type: genes predicted for the term from their co-expression with genes already linked to it

Genes (78):
- ahctf1 (AT-hook containing transcription factor 1)
- anln (anillin, actin binding protein)
- aspm (assembly factor for spindle microtubules)
- atf6 (activating transcription factor 6)
- aurka (aurora kinase A)
- brca2 (BRCA2 DNA repair associated)
- cad (carbamoyl-phosphate synthetase 2, aspartate transcarbamylase, and dihydroorotase)
- cdh1 (cadherin 1, type 1, E-cadherin (epithelial))
- cemip2 (cell migration inducing hyaluronidase 2)
- chd7 (chromodomain helicase DNA binding protein 7)
- chd8 (chromodomain helicase DNA binding protein 8)
- crb3a (crumbs cell polarity complex component 3a)
- ctnna1 (catenin alpha 1)
- cyp11a1.1 (cytochrome P450 family 11 subfamily A member 1, tandem duplicate 1)
- ednraa (endothelin receptor type Aa)
- egfl7 (EGF like domain multiple 7)
- ehd1b (EH domain containing 1b)
- fbxo5 (F-box protein 5)
- fermt2 (FERM domain containing kindlin 2)
- fgfr1a (fibroblast growth factor receptor 1a)
- flt4 (fms related receptor tyrosine kinase 4)
- fn1a (fibronectin 1a)
- frem1b (Fras1 related extracellular matrix 1b)
- gmnn (geminin DNA replication inhibitor)
- gna13a (G protein subunit alpha 13a)
- greb1 (growth regulating estrogen receptor binding 1)
- hcfc1a (host cell factor C1a)
- hells (helicase, lymphoid specific)
- hspb7 (heat shock protein family B (small) member 7)
- igf2bp1 (insulin like growth factor 2 mRNA binding protein 1)
- jam3b (junctional adhesion molecule 3b)
- jmjd6 (jumonji domain containing 6, arginine demethylase and lysine hydroxylase)
- kif11 (kinesin family member 11)
- kif7 (kinesin family member 7)
- lama1 (laminin subunit alpha 1)
- lamb1a (laminin subunit beta 1a)
- lef1 (lymphoid enhancer binding factor 1)
- meox1 (mesenchyme homeobox 1)
- micall2a (mical-like 2a)
- micall2b (mical-like 2b)
- musk (muscle, skeletal, receptor tyrosine kinase)
- mustn1b (musculoskeletal, embryonic nuclear protein 1b)
- myo18ab (myosin XVIIIA b)
- myod1 (myogenic differentiation 1)
- ncapd2 (non-SMC condensin I complex, subunit D2)
- ncaph (non-SMC condensin I complex, subunit H)
- nppb (natriuretic peptide B)
- pard6gb (par-6 family cell polarity regulator gamma b)
- plk1 (polo-like kinase 1 (Drosophila))
- plxnb2a.1 (plexin b2a, tandem duplicate 1)
- prdm5 (PR domain containing 5)
- prpf8 (pre-mRNA processing factor 8)
- racgap1 (Rac GTPase activating protein 1)
- rock2a (rho-associated, coiled-coil containing protein kinase 2a)
- ror2 (receptor tyrosine kinase-like orphan receptor 2)
- ruvbl2 (RuvB-like AAA ATPase 2)
- sall4 (spalt-like transcription factor 4)
- sass6 (SAS-6 centriolar assembly protein)
- scrib (scribble planar cell polarity protein)
- slc2a10 (solute carrier family 2 member 10)
- smad1 (SMAD family member 1)
- smo (smoothened, frizzled class receptor)
- sox18 (SRY-box transcription factor 18)
- sox7 (SRY-box transcription factor 7)
- srgap2 (SLIT-ROBO Rho GTPase activating protein 2)
- stab2 (stabilin 2)
- sulf1 (sulfatase 1)
- tbx5a (T-box transcription factor 5a)
- tmem88a (transmembrane protein 88 a)
- tnnt2a (troponin T type 2a (cardiac))
- tnpo2a (transportin 2a)
- top2a (DNA topoisomerase II alpha)
- tpm4a (tropomyosin 4a)
- ubr3 (ubiquitin protein ligase E3 component n-recognin 3)
- urb2 (URB2 ribosome biogenesis homolog)
- utp25 (UTP25 small subunit processor component)
- yap1 (Yes1 associated transcriptional regulator)
- zbtb16a (zinc finger and BTB domain containing 16a)

Gene set: cell migration involved in heart formation (GO:0060974)
